oligodendrocyte apoptotic process (GO:0097252)
Mus musculus, miEAA, GO Annotations indirect mature

microRNAs (7):
mmu-miR-155-5p mmu-miR-26a-5p mmu-miR-5101 mmu-miR-17-5p mmu-miR-223-3p mmu-miR-301b-3p mmu-miR-138-5p
